TG(14:1(9Z)/16:0/18:3(6Z,9Z,12Z))
Homo sapiens, Harmonizome dataset HMDB Metabolites of Enzymes

Link: http://www.hmdb.ca/metabolites/HMDB47779
Set type: metabolite
Association: protein-metabolite associations by manual literature curation
Measurement: association by literature curation

Genes (34):
APOA1, APOA4, APOA5, APOB, APOC3, APOE, CD36, CEL, CES1, CETP, CPT1A, CPT1B, CPT2, DGAT1, DGAT2, LIPA, LIPC, LIPE, LIPF, LIPG, LPL, MGLL, MOGAT1, MOGAT2, MOGAT3,
MTTP, P4HB, PLB1, PNLIP, PNLIPRP1, PNLIPRP2, PNPLA3, PNPLA4, SLC27A1
